Cell type: Endothelial cell, Soft palate
Species: Mus musculus
Database: CellMarker 2.0
Cell Ontology: CL:0000115
Papers: Runx2-Twist1 interaction coordinates cranial neural crest guidance of soft palate myogenesis. eLife 2021 (PMID 33482080)
Tissue: Soft palate
Condition: normal

Marker genes (1):
- Cdh5 (cadherin 5): experiment (PMID 33482080)
